Organism: Homo sapiens
Source: Harmonizome dataset HPO Gene-Disease Associations
Set type: phenotype
Association: gene-phenotype associations by mapping disease genes to disease phenotypes
Measurement: association by data aggregation

Genes (44):
- AIRE (autoimmune regulator)
- ALDH3A2 (aldehyde dehydrogenase 3 family member A2)
- ATR (ATR checkpoint kinase)
- C12orf57 (chromosome 12 open reading frame 57)
- CLDN1 (claudin 1)
- COG6 (component of oligomeric golgi complex 6)
- COL7A1 (collagen type VII alpha 1 chain)
- CREBBP (CREB binding lysine acetyltransferase)
- CYP27B1 (cytochrome P450 family 27 subfamily B member 1)
- ERCC4 (ERCC excision repair 4, endonuclease catalytic subunit)
- ERCC6 (ERCC excision repair 6, chromatin remodeling factor)
- ERCC8 (ERCC excision repair 8, CSA ubiquitin ligase complex subunit)
- FAM20C (FAM20C golgi associated secretory pathway kinase)
- FGF10 (fibroblast growth factor 10)
- FGF23 (fibroblast growth factor 23)
- FGFR2 (fibroblast growth factor receptor 2)
- FGFR3 (fibroblast growth factor receptor 3)
- FLNB (filamin B)
- GALNT3 (polypeptide N-acetylgalactosaminyltransferase 3)
- GJA1 (gap junction protein alpha 1)
- GNAS (GNAS complex locus)
- IFT122 (intraflagellar transport 122)
- IFT43 (intraflagellar transport 43)
- ITGA6 (integrin subunit alpha 6)
- ITGB4 (integrin subunit beta 4)
- KCNJ2 (potassium inwardly rectifying channel subfamily J member 2)
- KIF7 (kinesin family member 7)
- KL (klotho)
- LAMA3 (laminin subunit alpha 3)
- LAMB3 (laminin subunit beta 3)
- LAMC2 (laminin subunit gamma 2)
- LMNA (lamin A/C)
- MPLKIP (M-phase specific PLK1 interacting protein)
- NECTIN4 (nectin cell adhesion molecule 4)
- OCRL (OCRL inositol polyphosphate-5-phosphatase)
- OFD1 (OFD1 centriole and centriolar satellite protein)
- PCNT (pericentrin)
- PLEC (plectin)
- PORCN (porcupine O-acyltransferase)
- ROGDI (rogdi atypical leucine zipper)
- RUNX2 (RUNX family transcription factor 2)
- SEC23A (SEC23 homolog A, COPII component)
- UBR1 (ubiquitin protein ligase E3 component n-recognin 1)
- VDR (vitamin D receptor)

Gene list: hypoplasia of teeth
Developmental hypoplasia of teeth. (Human Phenotype Ontology, HP_0000685)
Link: http://compbio.charite.de/hpoweb/showterm?id=HP:0000685
